Organism: Homo sapiens
Source: miEAA, GO Annotations indirect mature

microRNAs (522):
hsa-let-7a-2-3p, hsa-let-7a-5p, hsa-let-7b-5p, hsa-let-7c-5p, hsa-let-7d-5p, hsa-let-7e-5p, hsa-let-7f-5p, hsa-let-7g-3p, hsa-let-7g-5p, hsa-let-7i-5p, hsa-miR-1-3p, hsa-miR-101-3p, hsa-miR-105-5p, hsa-miR-106a-5p, hsa-miR-106b-5p, hsa-miR-10a-5p, hsa-miR-10b-5p, hsa-miR-1178-3p, hsa-miR-1193, hsa-miR-1200, hsa-miR-1207-5p, hsa-miR-1224-3p, hsa-miR-1224-5p, hsa-miR-1233-5p, hsa-miR-1236-3p,
hsa-miR-1238-3p, hsa-miR-1247-3p, hsa-miR-1249-5p, hsa-miR-1250-3p, hsa-miR-1255a, hsa-miR-1255b-5p, hsa-miR-125a-3p, hsa-miR-1260a, hsa-miR-1260b, hsa-miR-1273h-5p, hsa-miR-1277-5p, hsa-miR-128-1-5p, hsa-miR-128-2-5p, hsa-miR-129-5p, hsa-miR-1290, hsa-miR-1292-5p, hsa-miR-1293, hsa-miR-1301-3p, hsa-miR-130b-3p, hsa-miR-130b-5p, hsa-miR-132-3p, hsa-miR-1321, hsa-miR-133a-3p, hsa-miR-133b, hsa-miR-134-3p,
hsa-miR-135a-5p, hsa-miR-135b-5p, hsa-miR-136-5p, hsa-miR-137-3p, hsa-miR-140-3p, hsa-miR-143-5p, hsa-miR-1468-3p, hsa-miR-1470, hsa-miR-148b-3p, hsa-miR-149-3p, hsa-miR-149-5p, hsa-miR-150-5p, hsa-miR-153-5p, hsa-miR-155-5p, hsa-miR-15a-5p, hsa-miR-16-5p, hsa-miR-17-5p, hsa-miR-181a-5p, hsa-miR-181b-5p, hsa-miR-181c-5p, hsa-miR-181d-5p, hsa-miR-185-5p, hsa-miR-186-5p, hsa-miR-1908-5p, hsa-miR-1909-3p,
hsa-miR-190a-3p, hsa-miR-1911-3p, hsa-miR-1914-3p, hsa-miR-1915-5p, hsa-miR-192-3p, hsa-miR-193a-3p, hsa-miR-193b-3p, hsa-miR-193b-5p, hsa-miR-196b-5p, hsa-miR-1976, hsa-miR-19a-3p, hsa-miR-19b-3p, hsa-miR-200b-3p, hsa-miR-200c-3p, hsa-miR-202-3p, hsa-miR-202-5p, hsa-miR-204-5p, hsa-miR-205-3p, hsa-miR-205-5p, hsa-miR-2053, hsa-miR-206, hsa-miR-20a-5p, hsa-miR-20b-5p, hsa-miR-21-5p, hsa-miR-211-3p,
hsa-miR-211-5p, hsa-miR-2110, hsa-miR-2116-3p, hsa-miR-22-5p, hsa-miR-223-5p, hsa-miR-24-1-5p, hsa-miR-24-2-5p, hsa-miR-24-3p, hsa-miR-2467-5p, hsa-miR-25-3p, hsa-miR-2681-5p, hsa-miR-26b-5p, hsa-miR-296-5p, hsa-miR-297, hsa-miR-299-3p, hsa-miR-302a-3p, hsa-miR-302b-3p, hsa-miR-302c-3p, hsa-miR-302d-3p, hsa-miR-302e, hsa-miR-3074-5p, hsa-miR-30b-3p, hsa-miR-30c-1-3p, hsa-miR-30c-2-3p, hsa-miR-30c-5p,
hsa-miR-3122, hsa-miR-3124-3p, hsa-miR-3125, hsa-miR-3126-5p, hsa-miR-3127-5p, hsa-miR-3128, hsa-miR-3129-3p, hsa-miR-3141, hsa-miR-3149, hsa-miR-3150b-3p, hsa-miR-3152-5p, hsa-miR-3156-3p, hsa-miR-3161, hsa-miR-3163, hsa-miR-3165, hsa-miR-3170, hsa-miR-3177-5p, hsa-miR-3179, hsa-miR-3180-5p, hsa-miR-3183, hsa-miR-3184-5p, hsa-miR-3187-3p, hsa-miR-3190-5p, hsa-miR-3191-3p, hsa-miR-3195,
hsa-miR-32-5p, hsa-miR-3202, hsa-miR-320a-3p, hsa-miR-324-5p, hsa-miR-331-3p, hsa-miR-335-5p, hsa-miR-337-3p, hsa-miR-338-5p, hsa-miR-346, hsa-miR-34a-5p, hsa-miR-34c-5p, hsa-miR-3606-3p, hsa-miR-3609, hsa-miR-361-5p, hsa-miR-363-3p, hsa-miR-363-5p, hsa-miR-3652, hsa-miR-3658, hsa-miR-3659, hsa-miR-365a-3p, hsa-miR-365b-3p, hsa-miR-3664-3p, hsa-miR-367-3p, hsa-miR-3672, hsa-miR-3688-5p,
hsa-miR-3689a-3p, hsa-miR-3689b-3p, hsa-miR-3689c, hsa-miR-372-3p, hsa-miR-373-3p, hsa-miR-374a-3p, hsa-miR-374a-5p, hsa-miR-375-3p, hsa-miR-378a-5p, hsa-miR-381-5p, hsa-miR-383-3p, hsa-miR-3913-5p, hsa-miR-3914, hsa-miR-3916, hsa-miR-3924, hsa-miR-3928-3p, hsa-miR-3934-3p, hsa-miR-3937, hsa-miR-3960, hsa-miR-3976, hsa-miR-423-3p, hsa-miR-423-5p, hsa-miR-4262, hsa-miR-4267, hsa-miR-4270,
hsa-miR-4271, hsa-miR-4275, hsa-miR-4277, hsa-miR-4279, hsa-miR-4283, hsa-miR-4284, hsa-miR-429, hsa-miR-4301, hsa-miR-4302, hsa-miR-4308, hsa-miR-432-3p, hsa-miR-4324, hsa-miR-4325, hsa-miR-4430, hsa-miR-4434, hsa-miR-4436b-5p, hsa-miR-4437, hsa-miR-4438, hsa-miR-4441, hsa-miR-4446-5p, hsa-miR-4450, hsa-miR-4453, hsa-miR-4458, hsa-miR-4467, hsa-miR-4469,
hsa-miR-4471, hsa-miR-4476, hsa-miR-4483, hsa-miR-4491, hsa-miR-449a, hsa-miR-449b-5p, hsa-miR-4500, hsa-miR-450a-1-3p, hsa-miR-4510, hsa-miR-4516, hsa-miR-4524a-3p, hsa-miR-4529-5p, hsa-miR-4531, hsa-miR-4538, hsa-miR-455-5p, hsa-miR-4639-3p, hsa-miR-4640-5p, hsa-miR-4645-5p, hsa-miR-4648, hsa-miR-4654, hsa-miR-4657, hsa-miR-4658, hsa-miR-4659a-3p, hsa-miR-4659b-3p, hsa-miR-4666a-5p,
hsa-miR-4667-3p, hsa-miR-4668-3p, hsa-miR-4668-5p, hsa-miR-4673, hsa-miR-4685-5p, hsa-miR-4689, hsa-miR-4694-5p, hsa-miR-4706, hsa-miR-4710, hsa-miR-4713-5p, hsa-miR-4716-3p, hsa-miR-4720-5p, hsa-miR-4722-3p, hsa-miR-4723-3p, hsa-miR-4725-3p, hsa-miR-4726-5p, hsa-miR-4728-5p, hsa-miR-4731-5p, hsa-miR-4733-3p, hsa-miR-4735-5p, hsa-miR-4736, hsa-miR-4739, hsa-miR-4743-5p, hsa-miR-4749-5p, hsa-miR-4751,
hsa-miR-4753-3p, hsa-miR-4755-5p, hsa-miR-4756-5p, hsa-miR-4758-3p, hsa-miR-4763-3p, hsa-miR-4769-5p, hsa-miR-4772-3p, hsa-miR-4774-3p, hsa-miR-4778-3p, hsa-miR-4779, hsa-miR-4781-5p, hsa-miR-4784, hsa-miR-4786-5p, hsa-miR-4796-3p, hsa-miR-4797-5p, hsa-miR-4799-3p, hsa-miR-484, hsa-miR-486-3p, hsa-miR-490-5p, hsa-miR-491-5p, hsa-miR-493-3p, hsa-miR-493-5p, hsa-miR-498-5p, hsa-miR-5006-3p, hsa-miR-5011-3p,
hsa-miR-5011-5p, hsa-miR-502-5p, hsa-miR-505-3p, hsa-miR-5089-5p, hsa-miR-5090, hsa-miR-511-3p, hsa-miR-512-3p, hsa-miR-513a-3p, hsa-miR-513c-3p, hsa-miR-5194, hsa-miR-519a-3p, hsa-miR-519b-3p, hsa-miR-519c-3p, hsa-miR-519d-3p, hsa-miR-520a-3p, hsa-miR-520b-3p, hsa-miR-520c-3p, hsa-miR-520d-3p, hsa-miR-520e-3p, hsa-miR-526b-3p, hsa-miR-532-3p, hsa-miR-539-5p, hsa-miR-542-5p, hsa-miR-544b, hsa-miR-548a-3p,
hsa-miR-548aa, hsa-miR-548ac, hsa-miR-548ah-5p, hsa-miR-548aj-5p, hsa-miR-548ao-5p, hsa-miR-548ap-3p, hsa-miR-548ar-3p, hsa-miR-548au-3p, hsa-miR-548aw, hsa-miR-548ax, hsa-miR-548az-3p, hsa-miR-548az-5p, hsa-miR-548bb-3p, hsa-miR-548d-3p, hsa-miR-548e-3p, hsa-miR-548f-3p, hsa-miR-548f-5p, hsa-miR-548g-5p, hsa-miR-548h-3p, hsa-miR-548t-3p, hsa-miR-548t-5p, hsa-miR-548v, hsa-miR-548x-5p, hsa-miR-548z, hsa-miR-552-3p,
hsa-miR-5572, hsa-miR-5580-3p, hsa-miR-5581-3p, hsa-miR-5582-3p, hsa-miR-5583-5p, hsa-miR-5584-3p, hsa-miR-5587-5p, hsa-miR-5588-5p, hsa-miR-5589-5p, hsa-miR-567, hsa-miR-5693, hsa-miR-5703, hsa-miR-574-5p, hsa-miR-582-3p, hsa-miR-582-5p, hsa-miR-592, hsa-miR-596, hsa-miR-597-5p, hsa-miR-599, hsa-miR-605-5p, hsa-miR-607, hsa-miR-6089, hsa-miR-6124, hsa-miR-6127, hsa-miR-6128,
hsa-miR-6129, hsa-miR-613, hsa-miR-6130, hsa-miR-6132, hsa-miR-6133, hsa-miR-6134, hsa-miR-615-5p, hsa-miR-619-5p, hsa-miR-620, hsa-miR-623, hsa-miR-6499-3p, hsa-miR-6504-3p, hsa-miR-6506-5p, hsa-miR-6507-5p, hsa-miR-6513-5p, hsa-miR-652-3p, hsa-miR-660-3p, hsa-miR-663a, hsa-miR-665, hsa-miR-670-3p, hsa-miR-6716-5p, hsa-miR-6722-3p, hsa-miR-6724-5p, hsa-miR-6727-3p, hsa-miR-6731-5p,
hsa-miR-6734-5p, hsa-miR-6737-5p, hsa-miR-6738-5p, hsa-miR-6740-3p, hsa-miR-6742-5p, hsa-miR-6744-5p, hsa-miR-6745, hsa-miR-6746-5p, hsa-miR-6747-3p, hsa-miR-6748-5p, hsa-miR-6751-3p, hsa-miR-6753-5p, hsa-miR-6754-5p, hsa-miR-6756-5p, hsa-miR-6758-5p, hsa-miR-676-5p, hsa-miR-6760-5p, hsa-miR-6766-5p, hsa-miR-6769a-5p, hsa-miR-6769b-3p, hsa-miR-6769b-5p, hsa-miR-6773-5p, hsa-miR-6775-5p, hsa-miR-6778-3p, hsa-miR-6778-5p,
hsa-miR-6779-5p, hsa-miR-6780a-3p, hsa-miR-6780a-5p, hsa-miR-6780b-5p, hsa-miR-6781-5p, hsa-miR-6783-5p, hsa-miR-6785-5p, hsa-miR-6786-3p, hsa-miR-6787-5p, hsa-miR-6788-5p, hsa-miR-6790-5p, hsa-miR-6791-3p, hsa-miR-6794-3p, hsa-miR-6794-5p, hsa-miR-6796-3p, hsa-miR-6797-5p, hsa-miR-6799-5p, hsa-miR-6800-3p, hsa-miR-6801-3p, hsa-miR-6805-5p, hsa-miR-6809-3p, hsa-miR-6810-3p, hsa-miR-6812-5p, hsa-miR-6819-3p, hsa-miR-6819-5p,
hsa-miR-6823-5p, hsa-miR-6826-3p, hsa-miR-6829-3p, hsa-miR-6832-3p, hsa-miR-6834-5p, hsa-miR-6836-3p, hsa-miR-6836-5p, hsa-miR-6837-5p, hsa-miR-6841-3p, hsa-miR-6846-5p, hsa-miR-6848-5p, hsa-miR-6849-3p, hsa-miR-6855-5p, hsa-miR-6856-5p, hsa-miR-6857-5p, hsa-miR-6858-5p, hsa-miR-6859-5p, hsa-miR-6864-3p, hsa-miR-6867-5p, hsa-miR-6868-5p, hsa-miR-6869-5p, hsa-miR-6872-3p, hsa-miR-6875-3p, hsa-miR-6875-5p, hsa-miR-6876-5p,
hsa-miR-6877-3p, hsa-miR-6879-3p, hsa-miR-6881-3p, hsa-miR-6883-5p, hsa-miR-6887-3p, hsa-miR-6890-3p, hsa-miR-6895-5p, hsa-miR-7106-3p, hsa-miR-7106-5p, hsa-miR-7113-5p, hsa-miR-7114-5p, hsa-miR-7150, hsa-miR-7151-3p, hsa-miR-7152-5p, hsa-miR-744-5p, hsa-miR-769-5p, hsa-miR-7703, hsa-miR-7704, hsa-miR-7844-5p, hsa-miR-7853-5p, hsa-miR-8055, hsa-miR-8057, hsa-miR-8059, hsa-miR-8069, hsa-miR-8072,
hsa-miR-8074, hsa-miR-8084, hsa-miR-8085, hsa-miR-873-5p, hsa-miR-877-3p, hsa-miR-887-5p, hsa-miR-888-5p, hsa-miR-889-5p, hsa-miR-891a-3p, hsa-miR-892b, hsa-miR-9-5p, hsa-miR-92a-2-5p, hsa-miR-92a-3p, hsa-miR-92b-3p, hsa-miR-92b-5p, hsa-miR-93-5p, hsa-miR-943, hsa-miR-9500, hsa-miR-98-5p, hsa-miR-99a-3p, hsa-miR-99b-3p, hsa-miR-99b-5p

microRNA set: regulation of dendritic spine morphogenesis (GO:0061001)
